# regulation of epithelial cell proliferation (GO:0050678)

Organism: Rattus norvegicus
Source: miEAA, GO Annotations indirect mature

microRNAs (4):
rno-miR-214-3p, rno-miR-34a-3p, rno-miR-34a-5p, rno-miR-652-3p
